microRNA set: AADN04002674.1
Species: Gallus gallus
Database: miEAA, miRBase Chromosomes precursor

microRNAs (1):
- gga-mir-7478
